GO term: convergent extension involved in gastrulation
Species: Canis lupus familiaris
Database: Gene Ontology annotations
Description: The morphogenetic process in which an epithelium narrows along one axis and lengthens in a perpendicular axis usually resulting in the formation of the three primary germ layers, ectoderm, mesoderm and endoderm.
Identifier: GO:0060027
Parent terms: is a embryonic morphogenesis; is a convergent extension; part of gastrulation
Aspect: biological process
Evidence codes: IEA electronic annotation

Genes annotated directly (1):
- NPHP3 (nephrocystin 3): involved in, IEA
